GO term: protein-arginine omega-N symmetric methyltransferase activity
Species: Saccharomyces cerevisiae S288C
Database: Gene Ontology annotations
Description: Catalysis of the addition of a second methyl group to methylated peptidyl-arginine. Methylation is on the terminal nitrogen (omega nitrogen) residue that is not already methylated, resulting in symmetrical peptidyl-N(omega),N'(omega)-dimethyled arginine residues.
Identifier: GO:0035243
Synonyms: protein arginine omega-N symmetric methylase activity; protein arginine omega-N symmetric methyltransferase activity
Parent terms: is a protein-arginine N-methyltransferase activity
Aspect: molecular function
Evidence codes: EXP inferred from experiment; IBA biological aspect of ancestor; IDA direct assay; IEA electronic annotation; ISS sequence or structural similarity

Genes annotated directly (2):
- HSL7 (protein arginine N-methyltransferase): enables, EXP PMID:10903903; EXP PMID:16426232; IDA PMID:18515076; IEA
- YKL162C (type II protein arginine methyltransferase): enables, IEA; ISS; IBA
